GO term: ADP phosphatase activity
Species: Macaca mulatta
Database: Gene Ontology annotations
Description: Catalysis of the reaction: ADP + H2O = AMP + phosphate + H+.
Identifier: GO:0043262
Synonyms: adenosine-diphosphatase activity
Parent terms: is a nucleoside diphosphate phosphatase activity
Aspect: molecular function
Evidence codes: IEA electronic annotation

Genes annotated directly: enables, IEA (8):
- SLC25A42 (solute carrier family 25 member 42)
- ENTPD2 (ectonucleoside triphosphate diphosphohydrolase 2)
- ALPL (alkaline phosphatase, biomineralization associated)
- ENTPD8 (ectonucleoside triphosphate diphosphohydrolase 8)
- ENTPD1 (ectonucleoside triphosphate diphosphohydrolase 1)
- CANT1 (calcium activated nucleotidase 1)
- PGP (phosphoglycolate phosphatase)
- ENTPD3 (ectonucleoside triphosphate diphosphohydrolase 3)
